PHF5A (PHD finger protein 5A)
Homo sapiens, ChIP-Atlas target genes

Method: ChIP-seq peaks within 1 kb of the transcription start site, averaged over public experiments; at most 1,000 genes are listed

Genes ranked by mean peak score (1000):
NPAS4, IQSEC3, XKR7, MTRNR2L2, MTRNR2L8, IRF9, GLRA1, CELSR3, PRMT5, STAT3, RABGGTA, IPO4, WDR74, CDK5RAP1, POLR2J3, NUF2, GTF3C3, CHGB, L1CAM, MED23, HTR5A, STX16, METTL9, CPLX2, RAB37,
E2F6, KANSL3, NDUFS3, KBTBD4, PLEKHM3, NDUFAF5, ESF1, PPARD, ZNF165, SLC39A3, SF3A3, DRG2, MDP1, PEX3, ADAT2, TRIP4, MRPL53, TTI2, POLR3E, SMARCD2, DCP1A, PSMF1, USPL1, HMGB1, AAR2,
RPL27, CCAR2, TMEM101, IFT38, NME1-NME2, NME1, CCDC88A, LRRC37A3, SSBP1, USP30, MRPL44, INTS12, GSTCD, EXOSC6, NCBP3, RAB5IF, AARS2, FRA10AC1, TEFM, MAPK8IP2, DMAP1, UTP3, TOR1AIP1, SNRPB, LRRC59,
NRL, DCAF11, G6PC3, DPY19L4, NDUFAF1, RPS7, CX3CL1, CA5A, MDC1, KIF16B, WDR24, SLC25A21, SF3B6, FAM228B, AP3S2, WASHC2C, UBFD1, EARS2, TMEM242, NEURL2, DDX41, CTSA, UCKL1, TM9SF1, DRAP1,
C11orf68, FITM2, SCFD1, PIGL, MRPS18C, HELQ, MRPS31, TIGD1, EIF4E2, TOX4, SNAP25, RPS15, RAB2B, UBOX5, PPP4R3B, FASTKD5, DUS1L, LHFPL5, COMMD2, TRIM74, SCAMP3, ATAT1, SMG8, RFXANK, KDM1A,
BORCS8, COPS7B, SRRM3, SCRT1, LONP2, ABCC11, C19orf53, TCEA2, CPPED1, BARHL1, DSTYK, ARL6IP1, SURF6, BBS1, MTF2, ABCC6, EPRS1, PAFAH2, POLR2C, VPS4A, PALB2, NOL7, DCTN5, TUT1, RAD54L2,
WDR70, DCAF10, TBC1D19, PSMD3, RPL12, LRSAM1, RHOT2, CSTF1, AURKA, MRPL28, COPS4, SNAP47, JMJD4, ARL8B, ZNF609, RPL38, MTIF2, MRPS23, MRPL40, KCTD5, HIRA, RANBP2, MARCHF7, SLC45A4, PPIL3,
NIF3L1, NECAP2, HES3, MRPL12, TVP23B, POLDIP3, ZBTB45, TAF3, SRP68, ZNF554, SST, RTEL1, VTA1, SCAND1, OPA1, NMBR, TACO1, PSMC4, DHRS4, WDR36, RPL37, UBE2Z, CAMLG, ZER1, MOB4,
APOB, ZNF354A, NSFL1C, EPHA10, SEC14L4, PTCD1, CPSF4, MNAT1, RTF2, TTC4, PPP6R1, PDCD6, ADPGK, H4C12, TOR1A, NTSR2, SIRT4, RBM28, HEATR5A, WFDC3, TAF5, FUS, DNTTIP1, CWC25, TAF1C,
THUMPD1, SLC35B1, NUP54, GINS1, SLC24A1, NOP16, NDUFAB1, INTS14, HIGD2A, GALK2, COPS2, PDF, F7, CCNL1, BFAR, PHF1, NUP153, DTD2, NDUFS7, MAPK1IP1L, MAN2C1, SULT1A4, SULT1A3, PARL, NFKBIA,
TRMT61B, KNL1, ASB6, RBSN, RBM45, OGDHL, MYH7B, GSS, TMEM41A, MRPL1, CASP8, SH2B1, MRPL58, MITD1, IQCH, F2, AURKAIP1, ACBD4, AAGAB, UGGT1, TMA16, RANBP3, PPP1R11, NUS1, NPPB,
HS1BP3, FASTKD1, TDP2, PCBP2, C2CD5, ACOT13, YIPF2, TIMM29, SSNA1, ANAPC2, R3HCC1, PLK3, INTS5, EDC4, CYB5R4, CRBN, ASF1A, ANK1, AGMAT, TMEM230, STX18, GORASP2, EIF2B5, ARL14EP, TSPAN10,
NPLOC4, GOSR2, FUT5, SACK1D, VGF, SVOP, PPIL2, KDM2A, HNRNPA1L2, EAPP, AQR, ZNF3, SRCAP, LOC730183, KATNA1, VARS2, PA2G4, UQCC6, BNIP1, BMS1, RNF166, LONP1, CTU2, CPSF1, COX16,
CATSPERD, ZC3H10, RPL5, GTF2H3, EIF2B1, EIF1AD, CCR7, BANF1, AHCY, ABHD16A, RARS1, PKIG, SNX17, NCOA5, EIF2B4, CCNC, AGGF1, TATDN3, PRRG2, PCID2, NSL1, NOSIP, NHLRC1, KIFC1, GRN,
CUL4A, ATP5MC2, TCAF2, NOMO2, KAT7, EFTUD2, DNAAF19, ZMPSTE24, WDR11, RPS20, PRDX1, PKLR, DPP9, SLC33A1, GID8, DIDO1, SHLD1, NIP7, DUSP11, DDX1, COG8, PCBD2, EXD2, CRB1, CHD8,
CASP10, UBA52, TMEM208, NDUFB7, MFAP3, FBXL9P, HIBCH, FAM114A2, COASY, ZNF843, TXNDC9, TTLL4, SAR1B, EIF5B, STMN3, POLR2J, MAPK14, KRAS, POFUT3, ATAD5, NOXA1, MRPL39, EIF3G, DNAJC25-GNG10, DNAJC25,
SAMD4B, RBM17, NCOA7, AIP, SLC7A6OS, SEC14L1, PRMT7, NFAT5, HUS1, TOMM22, HMGN4, CFAP418, TANK, MEMO1, GOSR1, CUL7, ANKRD40, VPS25, UBXN6, SEC22B, RRP15, INO80C, H4C3, CD2BP2, CSTPP1,
ALG10B, PRPF6, INO80B, SLC44A1, RPS19, MED24, HAAO, GXYLT1, GSTA4, TMEM170A, SLC39A13, RPS6, NUP107, FAM133B, DGAT1, CXXC1, CTNNBL1, VPS33A, UNC80, TAMM41, RNF31, PSME2, KDM8, ETV4, BLOC1S5,
ANP32E, YARS1, WNK4, S100PBP, NLE1, MRPS10, MAZ, LDAH, KIF3B, EIF3F, DHX8, DHRS13, OXA1L, MOB3A, IZUMO4, GPR35, GOT2, ZNF341, ZNF205, UCHL3, TSSC4, TAOK2, SLC30A6, SF3B5, EIF2B3,
COMMD6, EEF2K, UTP25, TRMT6, TRMT10C, SYS1, RINT1, MCM8, FAM227B, DTWD1, CAB39, ZNF878, TTC31, RPS15A, HS3ST2, GABARAP, FOSL2, CCDC142, ANKRD46, ZSCAN12, ZBTB40, SNRPE, RIN1, RAB18, TSEN15,
TOP3B, MYCBP2, MTHFD1L, KLHL20, HAL, GALM, ATPAF1, NSA2, MRM3, GLOD4, GFM2, FDX2, EPN1, CTNNB1, CDIPT, ATR, ZNF579, TAB1, STAU1, POLG, IFTAP, DPP8, DNAJC24, DDX27, DCDC1,
ALKBH2, U2SURP, TOMM6, TAP2, NRSN1, ITPR1, ADPRHL1, SPG11, SLC35E2A, RBBP5, PPP6C, POLR1B, FASTKD2, DAXX, CCDC92B, WDR45B, TYW3, HOOK2, CRYZ, COG2, TTC1, TINF2, DYNLT2, SACM1L, RPL31,
PRKCE, NRSN2, MRPS15, MCOLN1, LOC110384692, ERMARD, C4B_2, C4B, C4A, C18orf21, PIK3R3, GNG4, DNAAF2, SLC25A51, RPS3A, RNF213, PTPN4, NUDT13, MST1, MRPS34, LIN54, ITGB3BP, EME2, EFCAB7, TTLL11,
TRIB1, SPAG16, RRN3, RIF1, PDS5A, NCOA3, MFF, BSDC1, SNU13, RNF130, PDE4C, HIF1AN, EIF2D, STK4, SRFBP1, SH3GL1, CBFA2T2, ANKS4B, TBL1X, RPL15, POC1A, NKIRAS1, NGEF, MIPOL1, SLC60A2,
LAMP1, ITFG2, ZNF212, PSMD6, HPCAL1, FRG1, TK1, RPS26, RPL29, NDUFB5, NABP1, MRPL47, TMT1B, KHK, CAPNS1, ZNF337, UBR2, TJP3, SLX1B, SLX1A, NOC3L, KMT2D, BOLA2B, BOLA2-SMG1P6, BOLA2,
ACY1, ABT1, ZNF425, ZNF398, VWA7, SNRPB2, NCSTN, MRPL10, LRRC46, HNRNPD, DPY30, CRLS1, COPA, TBC1D13, SLC38A7, SCNN1G, REXO4, MRPS7, HPCA, GOLGA1, GGA3, C12orf43, ATRN, TOB2, TMEM181,
NXF1, MCAT, HSD17B14, CFAP20, UROD, STAM2, RBM25, PTRHD1, PTPRN, NOL11, NDUFC2-KCTD14, NDUFC2, MRPL45, MLST8, HECTD3, GTF2H2C, GTF2H2, DVL2, COPS8, COMMD1, CNPPD1, CENPO, APOM, ZNF268, VPS72,
TRIAP1, TMC7, SCRT2, PIGM, MIA2, FMNL3, TMEM186, SLC51B, RPL34, PMPCB, PMM2, PDRG1, FOXJ3, ATXN1L, ZNF350, SECISBP2L, RPL26L1, NUP188, MTERF1, LAMTOR5, KLB, GGNBP2, DOLK, API5, THOC5,
SYCE3, RWDD1, RBM15B, INSR, FBXW2, CALM1, WASHC5, TMEM115, SLC12A5, RGPD2, RGPD1, PRICKLE4, POLR1H, NSMCE2, KDM3B, HPR, H4C15, H4C14, FRS3, FDXACB1, CCT4, CFAP68, TUFM, RMND1, MAGOHB,
GPATCH3, GINS3, FCF1, BPTF, BOLA1, DCPH1, AREL1, ZNF468, ZBTB4, IFT56, PYROXD2, POLR2A, MTHFSD, ING5, FAM8A1, CCDC138, ALDOA, VPS29, TSFM, TRNAU1AP, TRIM50, SPOP, SNRPC, RRP1, RAD9B,
MARCHF4, ADRM1, ZNF721, PIGG, PHF12, PGBD2, PET117, KAT14, DRC4, EXOC2, ERLEC1, DNMT3A, C1RL, ASB3, TBPL1, STK32C, SPRYD4, RLF, RAF1, PSMA6, LRRC27, GTF2H2C_2, ABCA3, SNRPD1, RPTOR,
PSMD12, PDE1C, NUP93, NEK2, NAT10, DTWD2, DIP2B, CHRNB2, SNRNP200, SMIM8, NFE2L2, NET1, MKRN2, MED15, KCTD18, IL15RA, AJUBA, ZCCHC4, ZC3H12D, TSSK6, RBM12, PPP1R12C, NDUFA13, MARCHF8, KPNB1,
FAM53C, EXOC6B, EEF1AKMT2, CPNE1, CFB, CDC25C, UQCC4, ALAD, WTAP, SOD2, RBL1, MRTFB, MAGOH, KMT2C, GFER, COBLL1, CGRRF1, AAAS, ZNRD2, VIRMA, RPS14, RPL37A, RBBP9, PLXNB1, PLD3,
NEU4, MTOR, HBQ1, CTU1, COPS6, C19orf47, C17orf75, TUBE1, TBL3, TBCD, SOS1, RTTN, PDCL3, MYL6B, LOC112694756, IMPDH2, IDH3B, HROB, FAM229B, DDX19A, SEC23A, SCAF11, PIGU, EFCAB13, DDX18,
CREBL2, CBFB, C12orf57, WDR33, SPRYD7, SNF8, PEX6, PCNP, MRPS2, LEMD2, KRABD2, HNF1A, GGA2, CYBA, CNOT11, CCDC43, PIERCE1, ATP7B, ATP5MF-PTCD1, ATP5MF, ALG11, ZKSCAN4, UQCC1, SUPT5H, RUSF1,
RPL10A, PUM2, PSMB7, PMVK, NUFIP2, MRPS5, HEXIM1, COQ9, CIAPIN1, C2, ZNF460, TIGD6, SRARP, SMG5, RRP9, PARP3, HMGXB3, CCDC59, AFTPH, ZSCAN16, SCAP, RRM1, PYURF, PPP1R3C, PIGY,
LOX, ILF3, HERC3, GMCL1, GFM1, GALK1, DBI, C2orf76, ATMIN, ANGPTL8, ZNF23, ZDHHC7, VNN3P, TFIP11, PELP1, MED18, CWF19L1, CRADD, C8orf33, BANP, ACTR3, SZRD1, RBM22, PUS10, PEX13,
PCYT2, FAM177A1, ERLIN2, CHGA, TJAP1, SLC35A3, SIK2, NR1H2, NOMO3, NOMO1, NFYC, FAF2, EIF4A3, ARPP19, ZNF461, TUBGCP3, TPM1, STAG1, RMDN2, PARP2, NOL12, MICB, LOC101928764, KRTAP3-1, EEIG1,
ENOSF1, EFCAB14, DENND1C, ASCC1, ANAPC16, ADPRS, ZGPAT, TRMT2A, THRAP3, SUPT7L, SLC4A1AP, RANBP1, RALGAPB, NDUFA12, HEBP2, ATAD2B, ARFRP1, ZMYND8, ZC3H6, TM9SF4, SHC2, PREPL, PIP4K2B, HM13, GTF3C5,
GREB1, GDF15, FMNL2, DEF6, CARMIL2, CAMKMT, BUD13, ATXN2L, ARHGEF1, TTPAL, PPIL4, MUS81, MRPS14, HSPE1-MOB4, HSPE1, HSPD1, FLYWCH1, TSLIG3B, FAM120B, ZNF76, ZNF696, ZC3H15, VMA12, SUMO1, SDHAF3
